MAP3K20 (mitogen-activated protein kinase kinase kinase 20)
Homo sapiens, KEA3, PhosD.All library

Content: substrates predicted by PhosD

Predicted substrates (41):
- ATM (ATM serine/threonine kinase)
- ATR (ATR checkpoint kinase)
- AURKB (aurora kinase B)
- AURKC (aurora kinase C)
- CENPA (centromere protein A)
- CHEK2 (checkpoint kinase 2)
- DAPK3 (death associated protein kinase 3)
- DYRK1A (dual specificity tyrosine phosphorylation regulated kinase 1A)
- H2AC20 (H2A clustered histone 20)
- H2AC4 (H2A clustered histone 4)
- H2AX (H2A.X variant histone)
- H2AZ1 (H2A.Z variant histone 1)
- H2BC26 (H2B clustered histone 26)
- H2BC3 (H2B clustered histone 3)
- H3C1 (H3 clustered histone 1)
- H4C16 (H4 histone 16)
- L3MBTL1 (L3MBTL histone methyl-lysine binding protein 1)
- LATS2 (large tumor suppressor kinase 2)
- LRRK2 (leucine rich repeat kinase 2)
- MACROH2A1 (macroH2A.1 histone)
- MAP2K4 (mitogen-activated protein kinase kinase 4)
- MAP2K6 (mitogen-activated protein kinase kinase 6)
- MAP2K7 (mitogen-activated protein kinase kinase 7)
- MAP3K20 (mitogen-activated protein kinase kinase kinase 20)
- MDC1 (mediator of DNA damage checkpoint 1)
- NBN (nibrin)
- PAK1 (p21 (RAC1) activated kinase 1)
- PKN1 (protein kinase N1)
- PLK1 (polo like kinase 1)
- PLK3 (polo like kinase 3)
- PRKCA (protein kinase C alpha)
- PRKCB (protein kinase C beta)
- PRKDC (protein kinase, DNA-activated, catalytic subunit)
- RNF8 (ring finger protein 8)
- RPS6KA3 (ribosomal protein S6 kinase A3)
- RPS6KA5 (ribosomal protein S6 kinase A5)
- SFMBT1 (Scm like with four mbt domains 1)
- SRPK1 (SRSF protein kinase 1)
- TGFBR1 (transforming growth factor beta receptor 1)
- TSSK1B (testis specific serine kinase 1B)
- TSSK6 (testis specific serine kinase 6)
